Gene group: Ran gtpases (RAN)
Species: Drosophila melanogaster
Database: FlyBase gene groups
Identifier: FBgg0000318
Parent terms: subgroup of Ras gtpase superfamily (RAS-SF)

Members (2):
- Ran (Ran)
- Ran-like (Ran-like)
